# RNA Polymerase II-specific DNA-binding Transcription Factor Binding (GO:0061629)

Organism: Homo sapiens
Source: Enrichr library GO Molecular Function 2026
Set type: genes annotated to a Gene Ontology molecular function
Resource: http://www.geneontology.org/

Genes (236):
TAL1, HDAC9, TP53BP2, HES1, DAXX, ADD1, SDR16C5, HDAC2, EOMES, NRIP1, HNF4A, NPM1, IFI27, ZFPM2, SMARCA4, CSNK2B, GSC, ASAH1, HDAC4, TP73, DNMT3A, CRY1, MTA2, PRKDC, TFDP3,
DUSP26, MEF2C, PPARGC1A, GATA4, ACTB, ANKRD2, GATA6, TBX3, KLF4, NEUROD1, POU1F1, TAF4, CREBBP, EN2, COMMD8, PITX2, FOS, TBXT, ETS1, COMMD6, ARNT, SIRT1, HIRA, MLXIPL, NR0B2,
ISL1, TRIB1, TRIP4, DHX9, HEY1, TADA3, JUP, ELK1, WWP2, HDAC1, TACC2, NCOA1, LDB1, PITX1, SP100, RNF25, MIXL1, DMAP1, PIAS2, TRIM32, MKKS, FOXP3, NCOR1, RELA, MTDH,
CREB1, ESRRB, TTC8, EPAS1, DOT1L, GATA3, HIPK2, SETD6, TRIB2, NKX2-1, TCERG1, GABARAPL1, TAF1, SP1, PSMD10, MAD2L2, SMARCA1, CIITA, KEAP1, KAT8, LHX3, BBS5, CEBPA, BBS7, H2BC9,
MYOD1, NFKBIA, PDX1, CDK5RAP3, PPARA, STK4, CD34, MLX, STING1, TBX20, BRMS1, PTPRT, BUD31, MAPK14, SIN3A, BHLHE40, KDM1A, FIZ1, TCF23, ANKRD1, JUN, GATA2, NR1I2, CTNNB1, BBS2,
NCOA7, AR, DNAJA1, E4F1, BHLHE41, COMMD7, ANKRD42, NCOA3, DDIT3, TP53BP1, TACC1, GSK3B, ANXA4, HDAC5, TBX5, DNAJA3, PSMA6, SOX17, UBXN7, TCF3, MEF2D, BAZ2A, DTX3L, HMGB1, HCLS1,
MEF2A, RBBP8, CDKN2A, BBS10, PROX1, TAF6, SNW1, STAT3, SPEN, GFI1B, TBK1, NFATC1, MTA1, HEY2, ATF4, HAND1, PDCD11, EP300, POU5F1, MDFIC, SP3, HIF1AN, NKX6-1, SETD1A, TBX6,
NR0B1, DLL1, HMGA2, TCF7L2, HIF1A, ZFPM1, RBPJ, NFE2L2, ACTN4, TAF4B, SPI1, FBP1, TBP, BCL10, FOXA2, EGR2, PPARG, AHR, GATA1, SMAD3, MYOCD, RBX1, TP53, NR1H4, CPNE1,
ID2, ARNT2, BBS4, ETS2, SMARCB1, NCOA2, ATF2, HDAC3, UHRF2, PARP9, HSPB1, LMO2, CHD4, NKX2-5, CRX, SMARCD3, BCAS3, FAF1, PRRX1, REST, GTF2I, NIF3L1, HAND2, CTDP1, DACT1,
BBS1, CRKL, PARP1, ARID1A, MED1, HES6, FOXC1, SMARCE1, ZBTB8A, BMAL1, TEAD3
